Follicular thyroid carcinoma
Homo sapiens, miEAA, MNDR precursor

microRNAs (24):
- hsa-mir-182
- hsa-mir-200a
- hsa-mir-203a
- hsa-mir-96
- hsa-mir-346
- hsa-mir-199b
- hsa-mir-146a
- hsa-mir-183
- hsa-mir-200b
- hsa-mir-339
- hsa-mir-146b
- hsa-mir-221
- hsa-mir-222
- hsa-mir-224
- hsa-mir-205
- hsa-mir-31
- hsa-mir-181b-1
- hsa-mir-342
- hsa-mir-210
- hsa-mir-328
- hsa-mir-197
- hsa-mir-187
- hsa-mir-155
- hsa-mir-181a-1
